# generation of neurons

Organism: Homo sapiens
Source: Harmonizome dataset GO Biological Process Annotations
Set type: biological process
Association: gene-biological process associations from curated gene annotations
Measurement: association by literature curation

The process in which nerve cells are generated. This includes the production of neuroblasts and their differentiation into neurons. (Gene Ontology, GO_0048699)

Genes (10):
- CDK6 (cyclin dependent kinase 6)
- TGFB2 (transforming growth factor beta 2)
- TCF7L2 (transcription factor 7 like 2)
- TCF7 (transcription factor 7)
- TCF7L1 (transcription factor 7 like 1)
- SIX4 (SIX homeobox 4)
- CIT (citron rho-interacting serine/threonine kinase)
- SIX1 (SIX homeobox 1)
- NR2E1 (nuclear receptor subfamily 2 group E member 1)
- MAPT (microtubule associated protein tau)

Link: http://amigo.geneontology.org/amigo/term/GO:0048699
